# plasma membrane protein complex

Organism: Danio rerio
Source: Gene Ontology annotations
Aspect: cellular component
Further genes annotated only to more specific terms: 309
Evidence codes: IEA electronic annotation

Any protein complex that is part of the plasma membrane.

Genes annotated directly (1):
- ctnna1 (catenin alpha 1): part of, IEA

Identifier: GO:0098797
Parent terms: is a membrane protein complex; part of plasma membrane
Child terms with annotated genes: voltage-gated sodium channel complex (8); membrane attack complex (10); heterotrimeric G-protein complex (28); sodium:potassium-exchanging ATPase complex (2); voltage-gated calcium channel complex (29); connexin complex (24); voltage-gated potassium channel complex (52); dystrophin-associated glycoprotein complex (9); dystroglycan complex (4); sarcoglycan complex (4); syntrophin complex (2); catenin complex (28); flotillin complex (2); AP-2 adaptor complex (5); clathrin coat of coated pit (10); death-inducing signaling complex (2); plasma membrane proton-transporting V-type ATPase complex (1); MHC protein complex (12); NADPH oxidase complex (2); ATP-binding cassette (ABC) transporter complex (2); gamma-secretase complex (4); MPP7-DLG1-LIN7 complex (2); plasma membrane signaling receptor complex (85)
